Set: increased diameter of femur
Species: Mus musculus (genes given as human orthologs)
Database: Harmonizome dataset MPO Gene-Phenotype Associations
Description: increased width of the cross-sectional distance that extends from one lateral edge of the femur, through its center and to the opposite lateral edge (Mammalian Phenotype Ontology, MP_0008158)
Link: http://www.informatics.jax.org/searches/Phat.cgi?id=MP:0008158
Set type: phenotype
Association: gene-phenotype associations from phenotyping studies of knockout mice
Measurement: association by various assays depending on phenotype

Genes (8):
- IDUA (alpha-L-iduronidase)
- FGFR3 (fibroblast growth factor receptor 3)
- CNN1 (calponin 1)
- NPR2 (natriuretic peptide receptor 2)
- FGF9 (fibroblast growth factor 9)
- NBR1 (NBR1 autophagy cargo receptor)
- ANKH (ANKH inorganic pyrophosphate transport regulator)
- PHEX (phosphate regulating endopeptidase X-linked)
